microRNA set: positive regulation of adaptive immune response
Species: Homo sapiens
Database: miEAA, miRPathDB GO Biological process mature

microRNAs (4):
hsa-miR-503-3p, hsa-miR-146a-5p, hsa-miR-223-3p, hsa-miR-187-3p
